Cyclin A:Cdk2-associated events at S phase entry
Homo sapiens, miEAA, miRPathDB Reactome mature

microRNAs (48):
hsa-miR-100-5p, hsa-miR-1257, hsa-miR-126-3p, hsa-miR-130a-3p, hsa-miR-130b-3p, hsa-miR-144-5p, hsa-miR-148a-3p, hsa-miR-152-3p, hsa-miR-184, hsa-miR-186-5p, hsa-miR-196a-5p, hsa-miR-206, hsa-miR-208a-3p, hsa-miR-208b-3p, hsa-miR-212-3p, hsa-miR-22-3p, hsa-miR-221-3p, hsa-miR-23b-3p, hsa-miR-29a-3p, hsa-miR-323a-3p, hsa-miR-324-5p, hsa-miR-331-3p, hsa-miR-34b-3p, hsa-miR-34c-5p, hsa-miR-365a-3p,
hsa-miR-378a-3p, hsa-miR-423-3p, hsa-miR-4295, hsa-miR-449a, hsa-miR-451a, hsa-miR-4524a-5p, hsa-miR-4524b-5p, hsa-miR-494-3p, hsa-miR-499a-5p, hsa-miR-503-5p, hsa-miR-622, hsa-miR-651-3p, hsa-miR-653-5p, hsa-miR-654-3p, hsa-miR-668-5p, hsa-miR-6765-5p, hsa-miR-6798-5p, hsa-miR-6802-5p, hsa-miR-708-5p, hsa-miR-744-5p, hsa-miR-92a-3p, hsa-miR-95-3p, hsa-miR-99a-5p
